microRNA set: Calcineurin activates NFAT
Species: Homo sapiens
Database: miEAA, miRPathDB Reactome mature

microRNAs (16):
- hsa-miR-4662a-3p
- hsa-miR-522-5p
- hsa-miR-651-3p
- hsa-miR-493-3p
- hsa-miR-519c-5p
- hsa-miR-518d-5p
- hsa-miR-518f-5p
- hsa-miR-4777-5p
- hsa-miR-324-5p
- hsa-miR-520c-5p
- hsa-miR-519b-5p
- hsa-miR-518e-5p
- hsa-miR-519a-5p
- hsa-miR-523-5p
- hsa-miR-33a-3p
- hsa-miR-145-5p
